Gene list: complement component C3b binding
Species: Homo sapiens
Database: Harmonizome dataset GO Molecular Function Annotations 2025
Description: Interacting selectively and non-covalently with the C3b product of the complement cascade. (Gene Ontology, GO_0001851)
Link: http://amigo.geneontology.org/amigo/term/GO:0001851
Set type: molecular function
Association: gene-molecular function associations from curated gene annotations
Measurement: association by literature curation

Genes (11):
ITGB2 ITGAM CFHR1 PHB1 VSIG4 CFHR2 CFHR4 CFHR5 CR1 CFHR3 CFH
